Set: FGFR2b Ligand Binding And Activation R-HSA-190377
Species: Homo sapiens
Database: Enrichr library Reactome 2022
Set type: genes taking part in a curated pathway
Resource: https://reactome.org/download-data

Genes (10):
FGF1, FGF10, FGF13, FGF22, FGF3, FGF7, FGFBP1, FGFBP2, FGFBP3, FGFR2
